GeneRIF Biological Term Annotations
Organism: Homo sapiens
Source: Harmonizome
Statements describing functions of genes distilled from biomedical publications

folinic: ABCC2, MTHFR
katanin: CDK1, KATNA1, NDEL1, PPP4C, SPAST, VPS4A
phenylketonuria: ALB, MAOB, PAH, S100B
  An amino acid metabolic disorder that is characterized by a mutation in the gene for the hepatic enzyme phenylalanine hydroxylase (PAH), rendering it nonfunctional. (Human Disease Ontology, DOID_9281)
mutl: EZH2, MLH1, MLH3, PMS1, PMS2
sgd: CEBPE, GFI1
haematuria: CFHR5, COL4A3, COL4A4, PROM1, TLR4
sed: COL2A1, NAMPT
ala1: BIRC5, MYL4
e6e6: EGF, MAPK1, MAPK3
polymyxin: HGF, MAPK1, MAPK3, MAPK8, NFKBIA, ORM1
hin: AIM2, IFI16, MNDA, TP53, TP53BP1
ssg1: CCDC80, PRKG1
stuttering: CNTNAP2, DRD2, FOXP2, GNPTAB, GNPTG, NAGPA
  An articulation disorder characterized by involuntary sound repetition and disruption or blocking of speech. (Human Disease Ontology, DOID_0060243)
mir2909: CCND1, MALT1, MIR2909
s541: CKAP4, SAMHD1
gas1: GAS1, GFRA1, MIR34A, RET, SHH
  growth arrest-specific 1. Growth arrest-specific 1 plays a role in growth suppression. GAS1 blocks entry to S phase and prevents cycling of normal and transformed cells. Gas1 is a putative tumor suppressor gene. [provided by RefSeq, Jul 2008] (NCBI Entrez Gene Database, 2619)
gluteal: CNR1, FAAH, ITLN1, RARRES2
menkes: ATOX1, ATP7A, ATP7B
p00038: FAS, RETN
flattening: CHST3, DAG1
p56: CCDC91, GGA1, GGA2, IFIT1, PRKCQ
p1763: DTNBP1, HTR2A
methylcytosine: EZH2, TET2
acarbose: AMY1A, MGAM
  A tetrasaccharide derivative consisting of a dideoxy-4-{[4,5,6-trihydroxy-3-(hydroxymethyl)cyclohex-2-en-1-yl C7 cyclitol moiety [called valienol (or valienamine)] linked via nitrogen to isomaltotriose. (Chemical Entities of Biological Interest Ontology, CHEBI_2376)
py429py431: EPOR, SOCS3
sec23: SAR1A, SEC31A
globozoospermia: DPY19L2, PICK1, PLCZ1, SPATA16
  Any structural anomaly of the acrosome resulting in a round sperm head. (Human Phenotype Ontology, HP_0012205)
saa1aa: SAA1, SAA2
mir301a: BCL2L11, MIR301A, NFKB1, PGF, SERPINE1
phco3: ITGAM, ITGB2
